ZNF280B (zinc finger protein 280B)
Homo sapiens, ChEA3 tissue library, upper GI

Content: genes co-expressed with the factor in samples of this tissue

Co-expressed genes (300):
SDC3, DCD, PCDHB1, RIC8B, MYOG, AC006509.7, SYT14, SCIN, PRRG3, PPM1N, ZNF26, RP11-290O12.1, CACNA1A, SLC2A4, ME2, RP11-93O17.2, GPM6A, LCMT2, FADS3, ZNF268, PLD5, SLC60A2P1, MIA2, RIT1, SLC3A1,
GCNT4, PCNX2, HEPACAM, SCYL3, SPATA17, SHOX, TTC39C, ZNF397, MSR1, MIXL1, TRABD2A, SRGAP1, GABBR2, CTD-2062F14.2, GBP1P1, ZNHIT1, RP11-354K4.1, ZNF70, OSBPL6, SIX3, NPM1P40, WIPF3, TPH1, APOOL, PPARA,
NTNG1, RP11-229P13.2, GTF2IP13, PARD6B, CDIN1, PLEKHA3, AVL9, FGF8, TRIM41, BICC1, RP11-325O24.5, RP11-484L7.1, ATAD3C, ARHGEF26, USP8, FAM107A, NABP1, SLC30A7, PCDHGA10, KCNJ3, PLCE1, SLX4IP, NR6A1, RP11-617J18.1, ZBTB20,
RPSAP48, L2HGDH, SINHCAFP3, ADAM17, TTC19, SLC13A5, GRIN2A, RPGRIP1, SPATA4, MAFF, RP11-179A10.2, KLHL34, WDR43, PGBD4, ARID3A, RP11-628J14.1, USF1, RP5-994D16.11, HMGN1P14, KAT7, FBXL18, OR9Q1, SULT1A1, ZNF426, TIMM50,
HNRNPA1P54, RP11-38O23.4, IREB2, PLA2G4C, CPEB1, CCNI2, HSPA4, PRCP, CARD8, YIPF4, TMEM106B, RP11-694O4.1, RP11-113I24.1, CHST12, SENP5, DPPA4, GIGYF1, GJD2, CAMK2B, HS3ST1, GDPGP1, MTHFD2P1, MMAB, TMTC3, UBE2W,
AC008810.1, AL135745.1, KLLN, TNRC6B, RP5-928E24.4, PDGFA, RNASEH2B, PTEN, UBXN6, ZNF7, RDH11, ATP5F1A, CTD-2299E8.1, CADPS, ZNF688, RIC3, SRSF6, MIMS1, AC109486.1, LMOD3, CHST5, NMD3, CDH6, EYA1, PLA2R1,
RP11-154D6.2, TTC39B, GSTM3, APOBEC3D, BMPR1B, MACC1, BTN3A2, RP11-24B13.2, DPP6, BCDIN3D, AC000367.1, SRGAP2B, GPR85, FGF23, CNKSR2, TFDP2, CNNM2, CRB1, MTND1P23, DCUN1D3, ZNF414, MIX23, NEUROD2, FOXP1, BTBD9,
LRTM1, ZNF83, LRRC69, SLITRK2, RP11-480O10.2, COX7B, AC008914.1, FGF12, ZNF302, ZNF100, RP11-358L22.2, RP11-217O12.1, MTO1, SSH1, CHMP3, UGT2B11, PTGIR, CD47, ADH6, COL8A1, EEF1A1P31, PIAS2, ASB8, ZNF121, TNFRSF13C,
BROX, B3GAT2, TULP4, RAD52, USP28, SENP2, SOX11, ANKRD1, SLC24A2, UBTFL9, ORC6, NCALD, SOCS2, HS3ST3B1, SAG, RGS12, ZSWIM1, BAP1, RBM22P2, SCAND2P, UBE2D4, WNT3, RP4-569D19.5, SEZ6, PSMB9,
KANK1, ANK3, MAEA, EFR3B, PDK1, IL5RA, GMFB, RAD54L2, LYPD4, ESRRB, PPM1K, MRPS23, REX1BD, KARS1P3, MLLT3, HTATSF1P1, CNTLN, RPS14P4, SPG7, TTC7B, BTBD7P1, TTPAL, RP11-334E6.2, GPR35, BZW1,
MAST4, RGS16, CYP4F9P, OPHN1, RILPL1, NOG, ITGAX, ZNF527, ZBTB8B, CPB1, CA14, SLITRK4, MRPL40P1, ZNF557, PCDHA5, AC004386.4, ASB3, MVP, C2CD3, ARID5B, PA2G4P1, RNF152, GNRHR2, RP3-428A13.1, SENP7,
RP13-93L13.2, FBXO33, RPS3AP46, SNRPBP1, AC018634.9, NKX3-1, RP13-643D4.1, SLC25A48, FCRL5, KCNJ2, FBXO15, TMEM212, ERCC4, AC073476.1, CUL4AP1, CYP46A1, AC073264.6, GTF2H5, KIAA1210, SFI1, ZNG1C, TRIM72, MAB21L3, RP3-455H14.1, LRRC37A
